pyrimidine nucleoside metabolic process
Mus musculus, Gene Ontology annotations

The chemical reactions and pathways involving any pyrimidine nucleoside, one of a family of organic molecules consisting of a pyrimidine base covalently bonded to ribose (a ribonucleoside) or deoxyribose (a deoxyribonucleoside).

Identifier: GO:0006213
Synonyms: pyrimidine nucleoside metabolism
Parent terms: is a nucleoside metabolic process; is a pyrimidine-containing compound metabolic process
Child terms with annotated genes: pyrimidine deoxyribonucleoside metabolic process (8); pyrimidine ribonucleoside metabolic process (3); pyrimidine nucleoside biosynthetic process (6); pyrimidine nucleoside catabolic process (5)
Aspect: biological process
Evidence codes: IEA electronic annotation; ISO sequence orthology

Genes annotated directly (1):
- Tymp (thymidine phosphorylase): involved in, IEA; ISO

Further genes annotated to more specific terms (12):
Cad, Cda, Cdk1, Dck, Dpyd, Dtymk, Fzr1, Tk1, Tk2, Upb1, Upp1, Upp2
